mitotic cell cycle
Caenorhabditis elegans, Gene Ontology annotations

Progression through the phases of the mitotic cell cycle, the most common eukaryotic cell cycle, which canonically comprises four successive phases called G1, S, G2, and M and includes replication of the genome and the subsequent segregation of chromosomes into daughter cells. In some variant cell cycles nuclear replication or nuclear division may not be followed by cell division, or G1 and G2 phases may be absent.

Identifier: GO:0000278
Parent terms: is a cell cycle
Child terms with annotated genes: cell cycle comprising mitosis without cytokinesis (1); mitotic cell cycle, embryonic (1); mitotic cell cycle process (243)
Aspect: biological process
Evidence codes: IBA biological aspect of ancestor; IDA direct assay; IEA electronic annotation; IGI genetic interaction; IMP mutant phenotype; ISS sequence or structural similarity; NAS non-traceable author statement

Genes annotated directly (13):
- zyg-1 (putative serine/threonine-protein kinase zyg-1): involved in, IDA PMID:22623721
- hcp-4 (HoloCentric chromosome binding Protein): involved in, IMP (happens during WBls:0000006) PMID:11402065
- cyb-3 (G2/mitotic-specific cyclin-B3): involved in, IMP PMID:25658117
- hcp-3 (Histone H3-like centromeric protein hcp-3): involved in, IMP (happens during WBls:0000006) PMID:11402065
- cyb-1 (G2/mitotic-specific cyclin-B1): involved in, IMP PMID:25658117; IEA
- air-2 (Aurora/IPL1-related protein kinase 2): involved in, NAS PMID:12707312
- bir-1 (Chromosomal passenger complex protein bir-1): involved in, NAS PMID:12707312
- gon-2 (LSDAT_euk domain-containing protein;Transient receptor potential channel): involved in, IMP PMID:11290424; IMP PMID:9383054
- skr-10 (Skp1-related protein): acts upstream of or within positive effect, IMP (happens during WBls:0000105) PMID:11864567
- csc-1 (Chromosome segregation and cytokinesis defective protein 1): involved in, NAS PMID:12707312
- cdk-1 (Cyclin-dependent kinase 1): involved in, IMP PMID:10207147; IEA
- him-6 (RecQ-like DNA helicase blm-1): involved in, IGI with top-3A PMID:11856370
- cdc-25.3 (M-phase inducer phosphatase cdc-25.3): involved in, ISS PMID:9651482

Genes annotated directly: involved in, IBA (37):
- apc-10 (Anaphase-promoting complex subunit 10)
- aspm-1 (Calponin-homology (CH) domain-containing protein)
- atl-1 (Serine/threonine-protein kinase ATR;non-specific serine/threonine protein kinase)
- ben-1 (Tubulin beta chain)
- C04G2.10 (Protein kinase domain-containing protein)
- C06E4.5 (Protein kinase domain-containing protein)
- C26E6.1 (Protein kinase domain-containing protein)
- C55C3.8 (Protein kinase domain-containing protein)
- cdt-1 (CDT1 Geminin-binding domain-containing protein)
- ctf-4 (WDHD1/CFT4 second beta-propeller domain-containing protein)
- F59E12.15 (Protein kinase domain-containing protein)
- gip-1 (Gamma tubulin complex component protein N-terminal domain-containing protein;Gamma-tubulin complex component)
- hasp-1 (non-specific serine/threonine protein kinase)
- hasp-2 (non-specific serine/threonine protein kinase)
- let-92 (Serine/threonine-protein phosphatase 2A catalytic subunit)
- mec-12 (Detyrosinated tubulin alpha-3 chain)
- mec-7 (Tubulin beta-1 chain)
- ptp-2 (Tyrosine-protein phosphatase non-receptor type ptp-2)
- ska-1 (SKA complex subunit 1)
- tba-1 (Tubulin alpha chain)
- tba-2 (Tubulin alpha-2 chain)
- tba-4 (Tubulin alpha chain)
- tba-5 (Tubulin alpha chain)
- tba-6 (Tubulin alpha chain)
- tba-7 (Tubulin alpha chain)
- tba-8 (Tubulin alpha-8 chain)
- tba-9 (Tubulin alpha chain)
- tbb-1 (Tubulin beta chain)
- tbb-2 (Tubulin beta-2 chain)
- tbb-4 (Tubulin beta-4 chain)
- tbb-6 (Tubulin beta chain)
- tbg-1 (Tubulin gamma chain)
- VY10G11R.1 (Protein kinase domain-containing protein)
- Y48B6A.10 (Protein kinase domain-containing protein)
- Y48G1C.12 (Anaphase-promoting complex subunit 10)
- Y73B6A.1 (Protein kinase domain-containing protein)
- ZK177.2 (uncharacterized protein)

Genes annotated directly: involved in, IEA (9):
lst-4, cye-1, cdk-2, dpy-28, czw-1, cyb-2.1, cyb-2.2, cdk-14, cyd-1

Complexes and other annotated entities (1):
- Chromosomal passenger complex: involved in, NAS PMID:12707312

Further genes annotated to more specific terms (223):
act-1, act-2, act-3, act-4, ags-3, air-1, alx-1, ani-1, ani-2, ani-3, apc-1, apc-2, atx-2, bar-1, bir-2, bmk-1, brc-1, bub-1, bub-3, capg-1, capg-2, ccep-290, cdc-14, cdc-25.1, cdc-25.2,
cdc-25.4, cdc-42, cdc-48.1, cdc-48.2, cdk-4, cdk-7, cdk-8, cdl-1, cdt-2, cec-10, ced-1, ced-10, ced-12, ced-6, ced-7, chk-1, chk-2, chkr-2, cks-1, cls-1, cls-2, cls-3, cpar-1, cpg-1, cpg-2,
csn-3, csr-1, cya-1, cya-2, cyk-3, cyk-4, dcn-1, dhc-1, dnc-1, dnc-2, dnc-6, dpy-26, dpy-27, dsh-1, dsh-2, ect-2, efa-6, efhc-1, egl-20, eme-1, emr-1, evl-18, evl-20, F01G10.5, F08F1.9,
F20D6.9, F54A3.2, fcd-2, gad-1, gld-3, gpa-16, gpb-1, gpr-1, gpr-2, gsk-3, H05L14.3, hcp-1, hcp-2, hcp-6, him-1, him-10, him-18, his-69, his-70, his-71, his-72, his-74, hmp-2, hmr-1, hpr-17,
hpr-9, ify-1, ima-2, jtr-1, kin-33, kin-34, kle-2, klp-15, knl-1, knl-3, lem-2, lem-3, lem-4, let-502, let-711, let-99, lig-1, lin-29, lin-5, lis-1, lpin-1, lrr-1, mab-10, maph-9, mat-1,
mbk-2, mcm-2, mcm-3, mcm-4, mcm-6, mcm-7, mel-26, mel-28, mes-1, mig-14, mig-5, mix-1, mlc-4, mlc-5, mls-2, mom-2, mom-5, mre-11, mus-81, nabp-1, ndc-80, nmy-2, nop-1, npp-1, npp-10,
npp-11, npp-13, npp-20, npp-3, npp-4, nud-2, ooc-3, paa-1, pab-1, par-3, par-5, par-6, pes-7, plk-1, plk-2, plk-3, pola-1, ppfr-1, pph-6, psf-1, ptr-2, R02F2.1, R07E4.1, rab-11.1, rack-1,
rad-51, rmd-1, rod-1, rsa-1, rsa-2, rtkn-1, sad-1, san-1, saps-1, scc-1, scc-2, scc-3, sdc-3, sel-13, sep-1, skr-2, smc-3, smc-4, smo-1, spd-1, spd-5, spdl-1, src-1, T07F10.5, T12C9.7,
T24A6.1, tac-1, tipn-1, tofu-6, top-2, tpxl-1, tres-1, txt-2, ubxn-2, unc-15, wapl-1, wdr-62, wrm-1, wts-1, Y43D4A.6, Y71G12B.27, Y71H2AM.20, ZC155.2, zen-4, zfyv-19, zwl-1, zyg-8, zyg-9
